# positive regulation of innate immune response (GO:0045089)

Organism: Drosophila melanogaster
Source: FlyEnrichr library GO Biological Process 2018
Set type: genes annotated to a Gene Ontology biological process

Genes (35):
- akirin (akirin)
- aub (aubergine)
- betaCOP (Coat Protein (coatomer) beta)
- CG13994 (uncharacterized protein)
- CG32795 (uncharacterized protein)
- CG42359 (uncharacterized protein)
- Crag (Calmodulin-binding protein related to a Rab3 GDP/GTP exchange protein)
- DMAP1 (DNA methyltransferase 1 associated protein 1)
- DPCoAC (Dephosphocoenzyme A carrier)
- DptA (Diptericin A)
- Dredd (Death related ced-3/Nedd2-like caspase)
- EMRE (Essential MCU regulator)
- Etl1 (Etl1)
- Fadd (Fas-associated death domain)
- Hat1 (Histone acetyltransferase 1)
- HBS1 (HBS1)
- Hr78 (Hormone-receptor-like in 78)
- htl (heartless)
- Ide (Insulin degrading metalloproteinase)
- imd (immune deficiency)
- key (kenny)
- Kots (Kotsubu)
- kug (kugelei)
- LanB1 (LanB1)
- Mt2 (Methyltransferase 2)
- Nsun5 (Nop2/Sun-like domain containing protein 5)
- PDCD-5 (Programmed Cell Death 5)
- PGRP-LE (Peptidoglycan recognition protein LE)
- Pp1alpha-96A (Protein phosphatase 1alpha at 96A)
- Rel (Relish)
- RluA-2 (RluA pseudouridine synthase 2)
- Sec31 (Secretory 31)
- Sp7 (Serine protease 7)
- Su(var)2-10 (Suppressor of variegation 2-10)
- Ubc7 (Ubiquitin conjugating enzyme 7)
